Organism: Bos taurus
Source: Gene Ontology annotations
Aspect: biological process
Evidence codes: IBA biological aspect of ancestor; IEA electronic annotation; ISS sequence or structural similarity

Genes annotated directly (6):
- EEFSEC (eukaryotic elongation factor, selenocysteine-tRNA specific): involved in, IEA
- SARS1 (seryl-tRNA synthetase 1): involved in, ISS; IEA
- SECISBP2 (SECIS binding protein 2): involved in, IEA
- SECISBP2L (SECIS binding protein 2 like): involved in, IEA
- SEPSECS: involved in, IBA; IEA
- TRNAU1AP: involved in, IBA; IEA

Complexes and other annotated entities (1):
- long non-coding RNA NONBTAT002874.2: involved in, IEA

GO term: selenocysteine incorporation
The incorporation of selenocysteine into a peptide; uses a special tRNA that recognizes the UGA codon as selenocysteine, rather than as a termination codon. Selenocysteine is synthesized from serine before its incorporation; it is not a posttranslational modification of peptidyl-cysteine.
Identifier: GO:0001514
Parent terms: is a translational readthrough
